Organism: Sus scrofa
Source: Gene Ontology annotations
Aspect: biological process
Evidence codes: IBA biological aspect of ancestor; IEA electronic annotation

Genes annotated directly (1):
- GABBR2: involved in, IBA; IEA

Genes annotated directly: involved in, IBA (4):
- GPR156 (G protein-coupled receptor 156)
- PLCL1 (phospholipase C like 1 (inactive))
- PLCL2 (phospholipase C like 2)
- SHISA7 (shisa family member 7)

Genes annotated directly: involved in, IEA (12):
- GABRG2
- GABRA6
- GABRA2
- GABRA4
- GABRB1
- GABRB3
- GABBR1
- GABRA1
- GABRA3
- GABRA5
- GABRG3
- GABRG1

GO term: gamma-aminobutyric acid signaling pathway
The series of molecular signals generated by the binding of gamma-aminobutyric acid (GABA, 4-aminobutyrate), an amino acid which acts as a neurotransmitter in some organisms, to its receptor on the surface of a target cell.
Identifier: GO:0007214
Synonyms: 4-aminobutanoate signaling pathway; 4-aminobutanoate signalling pathway; 4-aminobutyrate signaling pathway; 4-aminobutyrate signalling pathway; GABA signaling pathway; GABA signalling pathway
Parent terms: is a cell-cell signaling
